GO term: labyrinthine layer development
Species: Macaca mulatta
Database: Gene Ontology annotations
Description: The process in which the labyrinthine layer of the placenta progresses, from its formation to its mature state.
Identifier: GO:0060711
Parent terms: is a animal gross anatomical part developmental process; part of embryonic placenta development
Child terms with annotated genes: labyrinthine layer morphogenesis (1); labyrinthine layer blood vessel development (4)
Aspect: biological process
Evidence codes: IBA biological aspect of ancestor

Genes annotated directly (1):
- GGNBP2 (gametogenetin binding protein 2): involved in, IBA

Further genes annotated to more specific terms (5):
- HES1 (hes family bHLH transcription factor 1)
- BMP7 (bone morphogenetic protein 7)
- RBPJ (recombination signal binding protein for immunoglobulin kappa J region)
- HEY2 (hes related family bHLH transcription factor with YRPW motif 2)
- TMED2 (transmembrane p24 trafficking protein 2)
